Organism: Mus musculus
Source: miEAA, Cellular miRNAome Highly expressed mature

microRNAs (10):
- mmu-let-7c-5p
- mmu-miR-100-5p
- mmu-miR-143-3p
- mmu-miR-148a-3p
- mmu-miR-199a-3p
- mmu-miR-21a-5p
- mmu-miR-221-3p
- mmu-miR-26a-5p
- mmu-miR-27a-3p
- mmu-miR-30a-5p

microRNA set: Highly expressed in Dental pulp stem cell
